# Hydranencephaly

Organism: Homo sapiens
Source: Enrichr library Rare Diseases AutoRIF Gene Lists
Set type: genes associated with a disease
Resource: https://amp.pharm.mssm.edu/geneshot/

Genes (37):
COL1A1, POMC, MDM2, NDE1, SERPINH1, VLDLR, COL4A1, FLVCR2, ARX, POR, POLE, RPE, EDA, TTPA, CD68, TCTN3, SRI, MVP, RIDA, KIT, RELN, MDM4, PLAT, DCX, ERG,
TUBA1A, FGFR3, STXBP1, CRP, NBAS, CEP55, COL1A2, SACS, GFAP, FLVCR1, XK, BAX
